Organism: Mus musculus
Source: CellMarker 2.0
Tissue: Brain
Condition: Glioma

Marker genes (4):
- Gfap (glial fibrillary acidic protein): experiment (PMID 33390587)
- hNES: experiment (PMID 33390587)
- Mki67 (antigen identified by monoclonal antibody Ki 67): reported as Ki67; experiment (PMID 33390587)
- pERK: experiment (PMID 33390587)

Cell type: Glioma cell, Brain, Glioma
Papers: Sequential fate-switches in stem-like cells drive the tumorigenic trajectory from human neural stem cells to malignant glioma. Cell research 2021 (PMID 33390587)
